Organism: Homo sapiens
Source: Harmonizome dataset COSMIC Cell Line Gene Mutation Profiles (part 2 of 2)
Set type: cell line
Association: gene-cell line associations by mutation of gene in cell line
Measurement: gene mutation by data aggregation

Genes, continued:
GGTLC1, IPPK, PEG3, CHD9, SIX6, ARB2A, BIVM, COL4A5, MEGF10, XAGE3, ZNF765, SV2B, SNX25, VAV1, TLR1, LRRC40, EHMT1, DHX34, UPRT, ZNF630, KIAA1210, SORBS2, TTC3, KCNK15, RILPL2,
SYK, SLC6A6, PDZD7, LRRK2, ZNF248, GNGT2, CDH11, LMF1, PCOLCE2, ERLIN2, PCGF5, CHMP1B, ENTHD1, BSND, RTTN, COL16A1, ABCA5, DOCK5, OSTF1, ADRA1A, SLC7A7, ITGAL, SORL1, ZNF30, MAGI2,
CACNA2D4, MEGF6, POLG, MMP14, CSNK1A1, ZNF506, ISCA1, IFT70A, C6, GAREM1, UBE3B, ABCB11, PTPRR, DDX23, OTOF, ANKFY1, CHD8, SNTB1, MDGA2, ZCCHC8, UTP14C, PLK3, IL27, GLIS2, NLRC5,
BEST2, OR5AC2, TMCC1, PNPLA8, PPP1CC, CDH13, SSH2, QSER1, MAPK15, SHTN1, AFAP1, SPTBN4, ADH6, TTLL7, NEXMIF, IFI27, CDH6, ELN, DOCK4, ATXN7L1, WDR4, C2CD3, EME2, PLEKHA5, MYH11,
FGF13, DPYSL4, PLCD1, ZSCAN5B, POU2F1, FAM169A, RNF32, SH3BP5L, STARD13, ALPG, SYCE2, FTMT, HOXB1, IBTK, CD2AP, SOAT1, ZNF776, CCNE2, SLC4A3, ZNRF4, SELPLG, PTPRK, UQCC1, NUDT12, GABBR2,
TRIM68, KLHL9, CD209, LINC00583, SPIDR, POLR2B, GNB5, SLC47A1, DLX3, CCR5, IHO1, HOXD11, MINPP1, PARP12, ALAS1, L3MBTL1, RAC1, PXDNL, DENND4B, SSX7, ZNF80, CLTC, ECPAS, B4GALNT3, SP2,
USP44, ATP2C2, SPCS2, ZBTB44, RGP1, CERS5, DCSTAMP, RAP1GAP2, CREB3, ZNF791, DLC1, EPN2, DPP8, PAPSS2, USP47, TGFBR2, ATP6V1H, SLC6A16, SYNDIG1, DDX17, ZNF12, SLC13A2, PLD1, FBXW10B, TMEM140,
RIN1, IL1B, GPR21, PRDM10, BCORL1, POLE2, EEPD1, FZD2, HM13, SPATS2, PHF3, CYB5R1, ABCB6, FOXO1, TRAPPC6A, TOM1L1, HMGCR, METTL21C, FAM47B, RFX2, GRIP2, PLD2, POPDC1, ASB17, SLC6A17,
RGMB, H2BC15, OR4A16, TMEM11, LRP5, SPSB1, MTA2, UBXN1, SAMD11, NETO2, OPTC, RNF157, DHX37, SPATA22, ECE1, ZSWIM4, SGSM2, HLA-C, ZNF91, SRCAP, GTF2F2, CDC42BPB, NAALAD2, EEF1A1, COL24A1,
DACT1, ZDHHC5, MPP2, MAPK13, LIFR, VPS13C, CYB561A3, BLTP1, PIK3C2A, LEFTY1, TMEM151B, FBP2, GP1BA, HSD17B7, KIF22, DRC7, ABHD15, LIG1, UAP1, DHRS9, SHQ1, SAR1A, DCLRE1A, DEFB129, PRKAB2,
LRP2, IL12RB2, IGSF1, HECTD3, ACSM2A, FTCD, NOTCH2, BCAS3, GRIA1, MYMK, FUNDC2, ZNF688, ITGB4, SEMA4C, CES3, TATDN2, DNAJC5B, DOK1, ARFGEF3, UPF2, SYNPO, CSF3R, SLF1, CHGB, TMED6,
TG, FASN, UGT2B17, ZNF786, KIF20A, CD5L, SAP130, TMEM130, SENP8, HTT, ZNF20, PALS1, RTN4IP1, LRIG2, UTRN, APBB1IP, A1BG, LITAF, SEPTIN14, ARHGEF37, PTPRS, TONSL, CRP, HK3, UBXN2A,
PPEF2, LLGL2, GBP7, GNE, PTCHD3, CLCN3, DHX9, ANO6, MCHR1, PLIN4, PLK1, CLLU1, DHRS3, COMMD3, SIRT1, CDH17, PHLDB2, PTPRD, EMD, PAAF1, LIN52, SLC38A4, MRI1, LYPLA1, ARAP2,
KLF3, MTHFSD, TRIM11, SAA2, DNAJB6, PARVB, MAMDC2, DMKN, GSX1, LRRC39, DST, CRB1, TRPM7, TMEM108, ARID1A, CBY1, SRM, CNTNAP5, ALG10B, IKZF1, ADAM17, KIAA2013, EHD2, USP42, PLEKHG4,
LMTK2, LTBP1, SNAP91, AKAP7, LILRA4, CCDC74B, FEM1C, BRDT, KMT2D, CNN2, ATF7IP2, PRRG2, TBC1D9, SLC26A4, ZNF831, TMEM132E, AUP1, PTCHD4, TRIM33, IFT57, OGFRL1, NFATC2, GSDMC, SP140, SLC60A2,
CNNM3, DHX36, HUWE1, LTK, SLC38A2, NUDT2, ZGLP1, AKAP12, DDX47, BIN1, PGC, OVCH2, TOX2, SPATC1, GOT1, PITPNM1, DIP2C, EFCAB5, IL17RB, CHD2, TNRC18, RSPRY1, SPATA21, ISM2, PXK,
STRA6, MROH2A, CYP26A1, KCNT1, PBXIP1, LRP4, ZC3H11A, ATP2A2, BRCA1, ATP8B3, RSF1, PNPLA3, NPPA, TWSG1, NR3C1, ZNF697, PLEKHG3, NPC1L1, TLN2, FLT3, SIM2, MAP3K7, CCN4, XRCC6, NCAPD3,
PTPRN, MYOT, PRG4, LGALS1, FZD1, ZNF512, SLC7A1, OR1M1, ARAP3, ATAD2, MAN1A2, VWCE, ATM, LATS1, SRPK2, MYCBP, PPP1R26, CDK20, PLAGL1, KANK4, KCNH2, OR51B5, NLGN2, CLEC5A, TCHH,
PNPLA6, COL4A1, SMPDL3B, KDM4B, EEF1G, ERI3, GRHPR, ANKRD23, MRM3, SCRN2, IGFL1, PIK3R5, SCG5, DBN1, ACTRT2, RGS3, ATP2B2, RNF175, CP, NTSR2, EPHA7, KDM4C, STK11IP, SLC40A1, MCF2L,
GPR176, BRD8, P4HA1, NAALADL1, TAFA5, SERGEF, COG1, WSCD1, RAD50, PLAAT3, GNAS, IL23R, CHP2, FHAD1, SPG21, CDH12, CLEC1A, ARRDC2, KDM3B, ZCWPW1, SLC2A9, ISG20L2, ADGRB3, UBE2F, ASTN2,
BDP1, PTPN21, NFASC, DPP6, DDX21, VSIG8, MICALL2, MCRS1, PPP1R3A, OR2AG1, AMN1, LRRD1, CLIP2, FBF1, PARD3B, RDM1, HDX, DNAH2, RASSF7, TMEM39B, CSF1, MYB, DLL3, CCT6B, SLC12A9,
TRMT44, ZNF606, HEPN1, FBXO24, ROS1, ABCA13, GRAMD1A, NUP160, USP6NL, WDR91, KANSL3, RNF145, AARS2, CALCR, RASA3, MUC5B, ADGRF5, SIDT2, COL12A1, PREX2, CELSR2, ANAPC10, KIAA1671, SEMA6C, PRPF8,
PLA1A, MAP3K4, KDM1B, CFAP46, MYL11, DPP4, TRAPPC10, TBC1D31, TMEM41A, SOCS7, PER1, TRPV4, CHST5, SPG11, SPG7, EP400, ZNF777, NDUFAF3, DDX10, HAX1, CAND2, IGF1R, KIAA1549, LYN, NKIRAS2,
RSPH3, AFAP1L2, AMY2B, COL2A1, SNAPC1, THAP10, CEP120, HPS4, ZNG1A, ACTG1, HSPBAP1, PI4KA, TMTC4, PAH, RLBP1, ASRGL1, AFF2, CSNK1G2, KRT5, UNC5A, NDUFC2, LOXHD1, XIRP2, FDXACB1, ACTRT1,
GPR45, TEX9, ZYX, OBSL1, WDR35, RNF43, NELL2, EOMES, SH3BP4, ZNF276, PNMA8B, NIPAL1, SPTLC3, PDXDC1, CPEB2, CARF, DYNLRB1, AP3B2, RP1, SLC7A14, SMYD4, MED25, CDH15, SOX15, NPHS1,
KEAP1, KIF21A, KCNH7, RBL2, ABCC3, SCUBE1, LRRTM1, PHLPP2, RTKN, NLRC3, VWA5B1, SGSH, EXOC1, ODC1, GCNT3, PRICKLE1, CRISPLD1, CARD14, SLC52A1, MYLK2, ERGIC1, WIZ, MTG1, CAVIN1, OR8B12,
PRUNE2, GRIA4, TRIM49, DHDH, KIAA0319L, KRT19, TRMT5, RIMS2, ACADL, SOX21, FSD2, AIG1, GIMAP8, CLUH, TINAGL1, SFRP4, BCL11B, TRIOBP, PARP6, EIF1AD, AHNAK2, TBCE, PRDM1, SLC8A2, DSCAML1,
PANX1, ABCD2, MUC16, ACACA, GPD2, HERPUD1, MYOC, UNC45A, MEGF8, WDR20, FOXM1, SNAI2, SLC22A24, ACAP1, NRXN2, OTOA, NGLY1, PSG9, FNDC1, ACSM3, OR10G2, ANKRD12, DLGAP2, FBXL22, TTLL4,
CCT8L2, TNRC6A, ADCY3, FAM9C, ESM1, SPRYD3, CNOT8, PAPSS1, CEP97, PBRM1, LRP12, UROS, ALDH9A1, MARCHF2, ZP4, LINGO4, NRIP1, PLIN3, CFAP100, KLK8, PRMT6, FBLN5, MAPK7, MRGPRE, ZBTB16,
KLHL17, CYB5R4, CIMAP1A, NCKIPSD, MSRA, RNF20, OSCAR, TBCD, TMEM138, SH2D3A, GANC, HS3ST1, ADGRF4, ATP6V0A4, ZDHHC13, DNASE1, GARRE1, ABI3BP, NAPEPLD, CLRN1, PSPC1, COL1A1, COL6A6, SH2D5, NEU4,
IGF2BP2, IL2RG, VWA8, RGS7BP, BRF1, GNA15, CRNKL1, FREM1, RAB20, OR5B12, DHX58, RFPL4A, CLCC1, ANOS1, HOXB8, KIAA0586, NOS3, ZNF623, PPP4R3B, SGO2, OR51B2, ZSCAN2, MTHFR, NCKAP5L, H2BC14,
PRKG2, GSTP1, PDCD6IP, SCN4A, TMTC3, TPM4, AREL1, DDX19A, RNF122, OR5B21, RNF115, HOXA4, ARID5B, TRPM2, ZC3H18, LRRC58, ZKSCAN7, PCDH12, MYH7B, AWAT1, SYAP1, PIGR, SMOC2, F2R, RYR1,
OR2A14, PCDH10, SHANK2, CCDC47, CRAMP1, PKNOX1, DGKA, SEPTIN3, PMS1, RPA2, TMOD3, DDI2, AANAT, CELSR3, MAP9, EBLN2, DIDO1, TRPM5, FGF3, NTPCR, ABHD16B, MEX3B, GLUD2, CFAP73, CLSPN,
LRRC37A2, EPAS1, TBC1D3F, SLIT3, POP7, JPH3, ANKRD7, GPR87, TEDDM1, SPARC, DDX24, ZFP28, SLC46A3, ERBB2, SLC25A26, TULP4, ZNF662, MPZ, SNTG2, PTPRM, AADACL4, EVC2, FRAS1, TMEM53, TTC16,
TMEM79, MDP1, MST1R, EHD3, CLDN20, RAG1, NCDN, MTBP, DNAH3, ZNF165, EIF5B, PLD5, IFNB1, ATRN, UBTF, CDC20, BCOR, MSANTD3, LIG4, PLCB4, SLC12A6, ODF1, MRGPRD, TIGIT, SLC30A9,
SLC35F1, UGT1A5, PTPRB, ANTXR1, OCRL, TTK, MNMIP1, UBE2O, CTTNBP2, SACK1A, BTBD8, MICU2, APOBEC3B, ST18, PKD2, EPHX1, PRRC1, AP2B1, GSTT2, COCH, KLK5, CNTN1, GOLGA6C, ACMSD, STRADB,
PLCZ1, COL8A1, METTL16, LAMC3, CCDC54, AUTS2, MAPK9, ACTN2, WDR17, ZFAT, ZNF347, PCDHB8, PAX7, ASTL, CUZD1, SRGAP3, LAMA3, MGAM, RPS6KC1, SEPTIN7P9, IPO7, DOLK, TNRC6B, FLG, PTTG1,
ZNF365, LTBP2, PTCD1, PCOLCE, ZBTB49, NAPSB, RPL22, ZSCAN5A, OR2M5, ANKFN1, MTR, CACNA1C, CYFIP2, SIX4, TMC4, PIP4K2B, FANCA, IGF2R, ZNF41, ARHGAP44, ZNF473, EPB41L1, TRIM2, HNRNPH3, RHOA,
PWP1, WDR87, TAF5, ABCA6, RASAL3, ARHGAP31, CYTIP, INO80, TTN, RBM42, CPT1B, CILP, BRCA2, KCNQ5, CACNA1D, CNRIP1, PCDHA11, KDM2A, ELANE, NR2C2, TTYH2, KCNV1, ROM1, MDGA1, ZSCAN30,
KPTN, NPRL3, SMARCAL1, MAP3K9, DCAF17, VPS35, OR7A5, TBC1D28, SH3PXD2B, POM121, ARHGEF40, AFDN, PKD1L2, ALDH1L1, CD84, PCBD2, SYNCRIP, TMEM63C, ZEB2, ERN2, AP2A2, PSD2, PTEN, EEF2KMT, ZNF431,
LACRT, ZNF225, ACOX3, RPL7, GCSH, SLC35G2, PLXNB2, HASPIN, MTMR3, S100P, BCL2L12, GOLM1, ZNF205, UMODL1, GSPT2, TMEM161A, MORC3, AVIL, PRIMA1, POM121L3P, GALNT7, KLRF1, PLEKHF1, TFAP2C, MED24,
LILRA3, RYR2, FRG1, VANGL2, MADD, CEP192, SOCS1, ACOXL, IL31RA, EXD2, PEX6, CNOT12, AHDC1, CRELD1, LRRC7, SFSWAP, SLC49A3, GRB14, DNTTIP1, SOS1, PLIN1, PPFIA2, TSEN2, PALM2AKAP2, FGFR3,
NBEAL1, HELQ, ATF7IP, GBP5, KIF3C, BRAP, TOR1B, REPIN1, HHEX, PSMC1, GLRB, XRCC5, SYT7, GPRIN3, PRDM15, DOCK2, LCA5L, LHX9, FEZ1, SORCS1, LCNL1, TAOK3, VCPKMT, APOB, NBAS,
MUSK, VWC2L, KCNH8, FRMD5, TRIP10, NDUFAF1, CYB5R2, ZDHHC7, STRADA, POP4, PTPRH, SIN3B, SLC39A8, MYD88, CERKL, RNPS1, EDEM1, CYP4F2, ADGRL2, KCNA5, SIM1, JMJD7-PLA2G4B, TAF7, ZCCHC14, KRTAP1-3,
TTC31, SREK1, EXOC8, SLC8A3, SMPD3, COA4, PANK4, RBAK, CELSR1, C1QTNF6, QARS, NPR3, DUOX2, PRKAG1, ATR, NFKBIZ, JMJD1C, LIMA1, SCN2A, TBC1D10B, POT1, BRPF1, TSC2, GUCA1A, CBX2,
RARB, BAG5, ABCC5, CLEC12A, NEK1, NAV2, GPR85, FIG4, CDAN1, ZMYM6, COL22A1, ARHGAP29, SPTA1, RORC, AMHR2, COLEC12, AMIGO3, ARHGEF1, PAFAH2, EFNA4, TBC1D19, EFCC1, KCNAB2, CDC42BPA, CR1L,
CR2, ZNF420, IPO8, LEO1, CDKN1A, TNK2, DOP1A, SMARCD3, VWF, MTF2, R3HDML, PEX16, DNAAF11, MS4A15, KMT2A, ANKUB1, PCDHB10, GLYR1, PLA2G4A, RALGDS, YWHAG, DHTKD1, TTYH1, PTCH1, BHMT2,
UBN2, RNASE11, BEST1, HRH4, SCARB1, PPARD, NELFCD, ADGRG6, RASAL2, SWAP70, PDPN, COPB2, QRFPR, FSCN3, RIGI, PLA2R1, KCNJ2, RALGAPB, LCE1B, DCAF4L2, HERC1, TAAR1, GRID2, PCDHGA9, ADAR,
NAV3, DLGAP5, PCDHAC2, CLEC3B, POLD3, ACER2, MICAL2, ZNF808, KMO, CORIN, ZNF345, PSME4, SMYD1, FBXW10, PPM1N, DBT, NR4A2, TCF12, ZNF135, OSM, FSD1L, KCNK3, GPR179, SUSD1, OR2A5,
ZNF418, TMEM106C, BTAF1, SEMA6D, ZNF561, PIWIL1, SNRK, EPHX4, PYGB, CRMP1, REC8, MGST1, HDAC10, KRT31, ECSIT, TSHZ2, UGT3A1, TAS1R2, IL17RD, CC2D2A, ABCA2, HYDIN, BCL6B, PSEN2, DCLK1,
ETF1, SORBS3, ASCC3, ERBB3, ARSK, EIF4A2, DOCK9, SLC6A15, ERBB4, BLM, MTPAP, KLHL4, ROBO2, A2ML1, RCOR3, GNA13, DNAJC2, YPEL2, TEP1, CHD6, LRRC49, MBTPS1, HERC2, MAST4, SLX4,
CCL28, AHR, SMCP, TRIT1, ATP2A1, NBEA, GJA9, BBS2, PLBD1, ZBTB39, PTPN22, DAPL1, COBL, RELN, SERPINB8, RAB3IL1, DAG1, CACHD1, CACNA1A, BST1, TAOK2, CAD, ADAM29, TSPYL6, ANKS3,
CASKIN1, UBE2I, ABCA12, PIGC, SLC28A1, FN1, YTHDC2, RHBDD3, ANKRD26, ITGA7, GNL1, ROCK1, NUBP1, IRS1, FOXA3, EYS, POM121L2, GABRA5, KRTAP29-1, ZNF233, FBN2, ATP13A4, KRTAP9-3, DNAH12, TACC2,
OR6S1, HES3, CHST9, NUP107, RAB40AL, COL4A2, VRK2, GARS1, CYP24A1, SMOC1, BRWD3, GREB1L, EGFLAM, HHLA1, FCRL4, SPTBN5, MSL2, CDH26, ADGRG7, MBP, HSD17B1, HRG, KCND3, FGD5, MYOM1,
GFM2, PROS1, INTS2, MGAT4C, SMARCA4, ZBTB41, HUNK, CPVL, LAMA2, MORC1, DHX38, APBA2, HK2, MTCL1, DKK3, TMEM143, LYL1, MBNL2, APH1B, HERC5, SLC16A14, KDM8, FLNC, LMAN1, USP8,
OR10Z1, SLC9B2, NR4A1, NFATC3, SLC17A8, ZFR2, ATAD2B, ANKRD44, PAN3, TMC1, CAPN10, SPRY4, CDK5RAP2, DYRK3, F2, AVPR1B, TOP3B, CSTF2, KIAA0513, TXLNB, IWS1, SLCO2B1, DPP9, TCP11, NAA25,
ISL2, ABCC4, PAN2, EFCAB3, TRIO, ERAP2, AGAP3, ACAD11, DLG2, MARK3, NOP2, ZNF354B, KDM3A, KIF20B, ZNF585B, EMID1, FCAR, DCAF1, MAML1, NFKBIL1, MYO7A, ADCY9, BICC1, DNAAF1, CENPT,
CACNA1I, INTS5, ALK, KAT2A, CD5, MTDH, SEC31B, GNRHR2, CHAMP1, RTP1, OR51I2, LCK, PHKG1, LRP1B, SIGLEC5, DNAH7, AQP7, TRAFD1, CNTN6, CCNB2, DENND2A, GDPD5, FGF9, RABGAP1, SELP,
SPTB, SELENON, CCDC38, MGA, CTCFL, KCNH3, RASAL1, MTOR, NCAPD2, PLOD3, FRA10AC1, CHAF1B, CWC22, TAF5L, RPL12, CDC42BPG, MRGPRX2, MUC4, ZNF638, BGLAP, CPNE4, USP22, IFNA21, R3HDM2, ZBTB17,
MBOAT2, MED17, BST2, GPALPP1, CGN, ZNF341, NT5C1A, STAP1, FGF12, GRXCR2, CALCB, AARSD1, TLX2, RILPL1, HOXD4, PTK2, SNAPC4, NME8, SYNE2, CHRD, SAP30, DPM1, ABCB4, CDC34, ZNF189,
OR7G2, ACVR1B, SMARCD1, ODAD3, ATP13A1, HSPA4L, TMEM171, TDRD12, NCR1, MLXIPL, JADE1, SRRM1, TAF1A, F11R, ZNF337, REV3L, KSR2, ZNF536, SYTL2, SLC11A2, LHX8, PBX3, TPSAB1, ITPR1, PTPN5,
FPGS, TECPR1, PUM2, ABHD12, KALRN, GCK, TCP1, DMRT1, TUBGCP3, MTFR1, ACSS2, PRDM16, UNC80, WNK2, CADPS, SUPT6H, USP49, BOLL, ARHGEF15, FREM3, SMC4, FGB, FBXO28, GRID2IP, SLC26A11,
DRC5, HSPA6, FKBP5, EPHA8, BANP, H1-2, WDR72, PRKCE, SBNO1, COL4A3, CDH18, NWD1, DCST1, ZNF598, ABCB8, PRR19, ARHGAP12, FBXL18, SESTD1, H2AC17, TNFRSF8, ANKRD46, MEI1, TIAM1, CNST,
MAP7, CCNL2, FAM149A, SACK1D, NYNRIN, EXTL3, F10, SGIP1, LAMB2, SRL, KLF17, PDK1, FAM193A, ZNF470, MTMR9, KLRB1, TBC1D2, KDR, WDR31, OR51E2, SPANXC, ZNF229, EPRS1, AEBP2, GIN1,
MYOF, FRY, EPHB1, SF3B2, GNAT2, MOCS3, ZNF84, PCNT, PPP1R12A, CD46, LRRTM3, WDR19, CIMIP2A, PTGR2, CASP12, IMPACT, NUP155, AK9, FBXO31, KIF4B, WWP1, UPB1, CHD4, ACACB, UBAP2L,
HECA, TMEM126B, MYL3, UGT1A7, UBE2J2, SCAF8, CSMD1, CFAP184, SMARCC2, TBATA, NEK2, PAPPA, IRF2BP2, CNR1, ZNF592, DGKH, C3, DNAAF5, NEMP1, PKHD1L1, MTREX, SOWAHC, CAVIN4, CUBN, PGBD3,
KCNAB1, ADGRL1, ZNF681, RAPSN, KIFAP3, RNASEH2B, ISX, FBXO33, KCTD13, GCC2, EMB, TRIM36, SIX3, KIAA1755, TP53, FAM153A, B3GALNT2, TAFA4, TOP2A, KCNK7, SYT15, TNPO1, ERP44, MCM2, SNAI3,
OR52A5, DLEC1, EPPK1, EIF4G2, RPS9, LRRC52, SPDL1, ALDH1L2, MED13, RSBN1L, ANAPC1, STRN3, GPR68, DNAJC30, ACAD9, BMPR1B, CEBPZ, TPTE, IGSF3, SETD1A, RANBP6, BCO2, THSD7B, OR8B8, GLE1,
ARRDC5, BMPR2, ENAM, B4GALT3, PTBP1, MMP26, EML6, U2AF2, TMTC1, AMER1, SLC67A1, PRPF31, BPTF, EIF4G3

Gene set: KM12
Human colon carcinoma cell line. (BRENDA Tissue and Enzyme Source Ontology, BTO_0003172)
